Gene set: HP_INCREASED_CIRCULATING_PYRUVATE_CONCENTRATION
Species: Homo sapiens
Database: MSigDB 2026.2.Hs, Human Phenotype Ontology
Description: Increased circulating pyruvate concentration. The concentration of pyruvate in the blood circulation is above the upper limit of normal. [HPO_CONTRIBUTOR:gcarletti]
Exact source: HP:0003542

Members (68):
MPC1, MT-TL1, MT-TK, MT-TS1, NEUROG3, TIMMDC1, MT-TI, FOXRED1, NDUFA9, TWNK, SCO2, KARS1, SDHB, BCS1L, MT-ND2, POLG, NDUFB9, NDUFAF1, PDHX, LDHA, NDUFS8, NDUFV1, PNPLA8, NDUFAF5, LONP1,
MT-TH, MT-TS2, NDUFS3, PC, NDUFB3, PITRM1, PPFIA3, COX16, NDUFAF3, COX6A2, MT-TP, NDUFAF4, SLC25A26, NDUFV2, MPV17, NDUFAF8, COX10, NDUFS7, NDUFB10, DLD, MT-ND3, NDUFS2, ELFN1, AIFM1, COX18,
LIPT2, MT-ND1, NDUFS4, UQCRC2, NDUFS1, PDHA1, NDUFS6, TMEM126B, MECP2, NDUFB11, NDUFAF2, NUBPL, NDUFA11, NDUFA1, MT-TF, BOLA3, ACAT2, NDUFA6
